Curated Gene Ontology annotations of one organism
Evidence codes: IDA direct assay

extracellular region (cellular component, GO:0005576)
- P85873 (Wasp kinin PMM1): located in, IDA PMID:17559065
- P85875 (Venom peptide PPM3): located in, IDA PMID:17559065
- P85874 (Mastoparan-like PMM): located in, IDA PMID:17559065

Organism: Polistes major
